GO term: response to endoplasmic reticulum stress
Species: Homo sapiens
Database: Gene Ontology annotations
Description: Any process that results in a change in state or activity of a cell (in terms of movement, secretion, enzyme production, gene expression, etc.) as a result of a stress acting at the endoplasmic reticulum. ER stress usually results from the accumulation of unfolded or misfolded proteins in the ER lumen.
Identifier: GO:0034976
Synonyms: cellular response to endoplasmic reticulum stress; ER stress response; response to ER stress
Parent terms: is a cellular response to stress
Child terms with annotated genes: ER overload response (8); endoplasmic reticulum unfolded protein response (64); regulation of translation in response to endoplasmic reticulum stress (10); ERAD pathway (97); endoplasmic reticulum stress-induced pre-emptive quality control (2); intrinsic apoptotic signaling pathway in response to endoplasmic reticulum stress (34); response to manganese-induced endoplasmic reticulum stress (3)
Aspect: biological process
Evidence codes: IBA biological aspect of ancestor; IDA direct assay; IEA electronic annotation; IEP expression pattern; IGI genetic interaction; IMP mutant phenotype; ISS sequence or structural similarity; NAS non-traceable author statement; TAS traceable author statement

Genes annotated directly (65):
- ATF3 (activating transcription factor 3): involved in, IDA PMID:24939851
- ATF4 (activating transcription factor 4): involved in, IDA PMID:12871976; IDA PMID:19061639; IMP PMID:21113145; IMP PMID:24939851; 2 more
- ATF6 (activating transcription factor 6): involved in, IDA PMID:11163209; IDA PMID:11256944; IDA PMID:16469704; TAS PMID:22013210
- ATF6B (activating transcription factor 6 beta): involved in, IDA PMID:11256944; TAS PMID:22013210
- ATP2A1 (ATPase sarcoplasmic/endoplasmic reticulum Ca2+ transporting 1): involved in, IMP PMID:19061639
- BBC3 (BCL2 binding component 3): involved in, IDA PMID:22761832; IEA
- BCAP31 (B cell receptor associated protein 31): involved in, IDA PMID:31206022
- BCL2L11 (BCL2 like 11): involved in, IDA PMID:22761832; IBA; IEA
- CEBPB (CCAAT enhancer binding protein beta): involved in, IDA PMID:15775988; IDA PMID:20829347
- CFTR (CF transmembrane conductance regulator): involved in, IDA PMID:21884936; IDA PMID:28067262
- CREB3L2 (cAMP responsive element binding protein 3 like 2): involved in, IEP PMID:17178827
- CREB3L3 (cAMP responsive element binding protein 3 like 3): involved in, IDA PMID:16469704
- CREBRF (CREB3 regulatory factor): involved in, IDA PMID:18391022
- CXCL8 (C-X-C motif chemokine ligand 8): involved in, IDA PMID:20829347
- DDIT3 (DNA damage inducible transcript 3): involved in, IGI with CEBPB PMID:15775988; IDA PMID:18940792; IDA PMID:19061639; IDA PMID:20829347; 3 more
- DDRGK1 (DDRGK domain containing 1): involved in, IDA PMID:28128204; IDA PMID:32160526; ISS; IEA
- DNAJC10 (DnaJ heat shock protein family (Hsp40) member C10): involved in, IDA PMID:19122239
- EIF2AK3 (eukaryotic translation initiation factor 2 alpha kinase 3): involved in, IMP PMID:19061639; IEA
- EIF2B5 (eukaryotic translation initiation factor 2B subunit epsilon): involved in, IMP PMID:16041584
- EIF2S1 (eukaryotic translation initiation factor 2 subunit alpha): involved in, IMP PMID:18508033; IDA PMID:33384352; ISS; IEA
- ERN1 (endoplasmic reticulum to nucleus signaling 1): involved in, IDA PMID:10650002
- ERN2 (endoplasmic reticulum to nucleus signaling 2): involved in, TAS PMID:22013210; IEA
- ERP44 (endoplasmic reticulum protein 44): involved in, IDA PMID:11847130
- FICD (FIC domain protein adenylyltransferase): involved in, IDA PMID:25601083
- GORASP2 (golgi reassembly stacking protein 2): involved in, IDA PMID:21884936; IDA PMID:27062250; IDA PMID:28067262
- GSK3B (glycogen synthase kinase 3 beta): involved in, IDA PMID:21343617
- HERPUD1 (homocysteine inducible ER protein with ubiquitin like domain 1): involved in, TAS PMID:19788048
- HSP90B1 (heat shock protein 90 beta family member 1): involved in, TAS PMID:22934019
- HSPA5 (heat shock protein family A (Hsp70) member 5): involved in, TAS PMID:14685163
- HYOU1 (hypoxia up-regulated 1): involved in, IEP PMID:9020069
- JUN (Jun proto-oncogene, AP-1 transcription factor subunit): involved in, IMP PMID:21113145
- MAP3K5 (mitogen-activated protein kinase kinase kinase 5): involved in, IMP PMID:23000344; IEA
- MBTPS2 (membrane bound transcription factor peptidase, site 2): involved in, IGI with UniProtKB:O54862 PMID:11163209; ISS
- MIR200C (microRNA 200c): involved in, ISS (occurs in neuron; part of response to amyloid-beta) PMID:28008308
- NCK1 (NCK adaptor protein 1): involved in, IDA PMID:16835242; IEA
- OS9 (OS9 endoplasmic reticulum lectin): involved in, IDA PMID:19084021
- P4HB (prolyl 4-hydroxylase subunit beta): involved in, IMP PMID:12095988; IBA
- PIK3R1 (phosphoinositide-3-kinase regulatory subunit 1): involved in, IDA PMID:20348923; ISS; IEA
- PPP1R15A (protein phosphatase 1 regulatory subunit 15A): involved in, IDA PMID:12556489; IBA
- PRKN (parkin RBR E3 ubiquitin protein ligase): involved in, IMP PMID:21113145; IEA
- QRICH1 (glutamine rich 1): involved in, IMP PMID:33384352
- RASGRF1 (Ras protein specific guanine nucleotide releasing factor 1): involved in, IMP (occurs in blood vessel endothelial cell) PMID:27856453; IEA
- RASGRF2 (Ras protein specific guanine nucleotide releasing factor 2): involved in, IMP (occurs in blood vessel endothelial cell) PMID:27856453; IEA
- RNF183 (ring finger protein 183): involved in, IDA PMID:29507230; IBA
- SCAMP5 (secretory carrier membrane protein 5): involved in, IDA PMID:19240033
- SEC16A (SEC16 homolog A, endoplasmic reticulum export factor): involved in, IDA PMID:28067262
- SGF29 (SAGA complex associated factor 29): involved in, IMP PMID:23894581
- THBS4 (thrombospondin 4): involved in, ISS; IBA; IEA
- TMEM258 (transmembrane protein 258): acts upstream of or within, IMP PMID:27974209 | involved in, IBA
- TMEM259 (transmembrane protein 259): involved in, IBA; IEA
- TMEM33 (transmembrane protein 33): involved in, IDA PMID:26268696
- TMTC3 (transmembrane O-mannosyltransferase targeting cadherins 3): involved in, IMP PMID:21603654
- TMX1 (thioredoxin related transmembrane protein 1): involved in, IMP PMID:11152479
- TNFRSF10B (TNF receptor superfamily member 10b): involved in, IDA PMID:15322075
- TRAF2 (TNF receptor associated factor 2): involved in, NAS PMID:10650002
- TRIB3 (tribbles pseudokinase 3): involved in, IDA PMID:15775988
- TTC23L (tetratricopeptide repeat domain 23 like): involved in, NAS PMID:25751302
- UBA5 (ubiquitin like modifier activating enzyme 5): acts upstream of or within, IDA PMID:23152784 | involved in, IMP PMID:32160526
- UBQLN1 (ubiquilin 1): involved in, IMP PMID:12095988
- UFC1 (ubiquitin-fold modifier conjugating enzyme 1): acts upstream of or within, IDA PMID:23152784 | involved in, IMP PMID:32160526; IBA
- UFL1 (UFM1 specific ligase 1): acts upstream of or within, IDA PMID:23152784 | involved in, IDA PMID:32160526; IBA; IEA
- UFM1 (ubiquitin fold modifier 1): acts upstream of or within, IDA PMID:23152784 | involved in, IMP PMID:32160526; IBA; IEA
- USP19 (ubiquitin specific peptidase 19): involved in, IEP PMID:19465887
- WFS1 (wolframin ER transmembrane glycoprotein): involved in, IDA PMID:15994758; IEA
- XBP1 (X-box binding protein 1): involved in, IDA PMID:16461360; IDA PMID:20348923; TAS PMID:22013210; IDA PMID:25239945

Genes annotated directly: involved in, ISS; IEA (6):
- ALOX15 (arachidonate 15-lipoxygenase)
- NIBAN1 (niban apoptosis regulator 1)
- PIK3R2 (phosphoinositide-3-kinase regulatory subunit 2)
- CDK5RAP3 (CDK5 regulatory subunit associated protein 3)
- DNAJB9 (DnaJ heat shock protein family (Hsp40) member B9)
- ERO1A (endoplasmic reticulum oxidoreductase 1 alpha)

Genes annotated directly: involved in, IEA (14):
- ABL1 (ABL proto-oncogene 1, non-receptor tyrosine kinase)
- AFF4 (ALF transcription elongation factor 4)
- DNAJC3 (DnaJ heat shock protein family (Hsp40) member C3)
- EEF2 (eukaryotic translation elongation factor 2)
- FIS1 (fission, mitochondrial 1)
- MARCKS (myristoylated alanine rich protein kinase C substrate)
- NCK2 (NCK adaptor protein 2)
- NFE2L2 (NFE2 like bZIP transcription factor 2)
- NOD1 (nucleotide binding oligomerization domain containing 1)
- NRBF2 (nuclear receptor binding factor 2)
- PRNP (prion protein (Kanno blood group))
- PTPN1 (protein tyrosine phosphatase non-receptor type 1)
- TARDBP (TAR DNA binding protein)
- TMBIM6 (transmembrane BAX inhibitor motif containing 6)

Genes annotated directly: involved in, ISS (5):
ANKS4B, ATP2A2, CREB3L1, MBTPS1, THBS1

Genes annotated directly: involved in, IBA (6):
- PDIA2 (protein disulfide isomerase family A member 2)
- PDIA4 (protein disulfide isomerase family A member 4)
- PPP1R15B (protein phosphatase 1 regulatory subunit 15B)
- PDIA3 (protein disulfide isomerase family A member 3)
- ERP27 (endoplasmic reticulum protein 27)
- PDIA6 (protein disulfide isomerase family A member 6)

Shown not to apply (2):
- AGR2 (anterior gradient 2, protein disulphide isomerase family member)
- CREB3 (cAMP responsive element binding protein 3)

Further genes annotated to more specific terms (133):
HM13, SERP1, UBE2J1, BAK1, TMEM117, SEL1L, CANX, AUP1, UBXN6, RCN3, EDEM2, NPLOC4, RNF139, FAM8A1, TSLIG1, AGR2, CALR, MAP3K20, FBXO6, HERPUD2, NCCRP1, TRIM13, ANKZF1, DERL3, ERLIN2,
RNF186, MAN1B1, TP53, RNF145, AATF, CALR3, TMTC4, CCDC47, TMUB1, AIFM1, SYVN1, ERO1B, FBXO44, PARP16, ASB11, SELENOK, TBL2, FAF1, ITPR1, UBXN10, FBXO17, UBQLN2, AMFR, RNF229, CTH,
ATP2A3, BAG6, DNAJB12, PSMC6, RNF121, CHAC1, RNF7, SGTA, TMEM129, TMBIM4, CREBZF, UBE4A, ERLIN1, RNF185, TOR1A, PARP8, STUB1, EIF4G1, SIRT1, UBE4B, ERMP1, RNF5, EDEM3, SEC61B, RNF175,
SEL1L2, RNF103, BCAP29, SERP2, HSPA1A, BHLHA15, MAN1A2, MANF, EDEM1, RPAP2, BRSK2, ASPSCR1, DDX3X, BAX, UBXN8, UBXN4, ECPAS, AFG2B, RHBDD2, SELENOS, DNAJB2, RHBDD1, UFD1, MAN1C1, PARP6,
BCL2, TMCO1, TRIM25, FAF2, UBE2J2, GET4, MAN1A1, FBXO2, FBXO27, TMUB2, TMEM67, CREB3, UBE2G2, FOXRED2, ERLEC1, MARCHF6, ATG10, DAB2IP, TMEM238L, APAF1, DERL1, YOD1, CASP4, RTCB, CLGN,
STT3B, VAPB, SESN2, PIAS2, VCPKMT, DERL2, JKAMP, VCP
